Organism: Homo sapiens
Source: Harmonizome dataset COMPARTMENTS Text-mining Protein Localization Evidence Scores
Set type: cellular component
Association: protein-cellular component associations from automated text-mining of biomedical literature
Measurement: association by text-mining

Genes (104):
ICAM3 MSN EZR RDX SELPLG ICAM1 CXCL12 CD44 FLOT1 CTSZ ZBTB20 FLOT2 SPN RHOT2 OR10A4 SYTL5 PAG1 CDC42 LPAR2 ITGAL SEPTIN5 POLE LPAR4 VAV1 ITGAM
SELP SELL ICAM2 IL15 RAC3 RAC1 BST1 CCR2 DPYSL2 CCL21 CCR7 SHARPIN TUBA1B KIDINS220 ORAI1 VCAM1 AKT1 PIP5K1C SYK SHPK ARHGEF2 RHOT1 MYLK CTSK SNX27
CD4 PSTPIP1 ISL1 BICD2 DNM2 SRCIN1 PLSCR1 SYNE3 CD34 SWAP70 MCF2 TRPM4 MYH9 C5AR1 MAZ MST1 PKN1 FYB1 FCGR3A PLAUR ITGB2 FN1 SDC1 NHERF1 HAX1
OSGEP SLC25A16 RAB27A SELE GYPE CNOT1 GPC1 PAK1 MARCKS ITGA5 WAS SFTPA1 CXCR5 MCM6 STX8 SRC RAB27B CCR5 PRIMA1 SYT7 ITGB1 CXCL8 LEPR CLTC MAPKAPK2
KCNN4 STIM1 PF4 HRH2

Set: uropod
A membrane projection with related cytoskeletal components at the trailing edge of a cell in the process of migrating or being activated, found on the opposite side of the cell from the leading edge or immunological synapse, respectively. (Gene Ontology, GO_0001931)
